abnormal colony morphology
Schizosaccharomyces pombe, PomBase single-locus phenotype annotations

A cell population phenotype in which the morphology, i.e. the size, shape, or structure, of a colony growing on a solid surface is abnormal.

Identifier: FYPO:0000150
Parent terms: is a cell population phenotype; is a abnormal phenotype
Child terms with annotated genes: irregular colony morphology (5); glossy colony morphology (1); cone-shaped colony morphology (1)

Genes whose perturbation gives this phenotype (1):
- mac1 (protein Mac1): mac1delta (deletion, microscopy) PMID:12206652

Further genes annotated to more specific terms (6):
- pas1 (cyclin Pas1)
- mkh1 (MEK kinase (MEKK) Mkh1)
- lkh1 (dual-specificity)
- cbf11 (DNA-binding transcription factor, CBF1/Su(H)/LAG-1 family Cbf11)
- pht1 (histone H2A.Z-like protein Pht1)
- scw1 (RNA-binding protein Scw1)
